# PMC5245798-pgen.1006538.s023.xlsx-Sheet1-HOXA2 HOXA2

Organism: Homo sapiens
Source: Enrichr library Rummagene transcription factors
Set type: gene sets mined from supplementary tables of open-access papers
Resource: https://rummagene.com/

Genes (134):
- RASAL2 (RAS protein activator like 2)
- GBX2 (gastrulation brain homeobox 2)
- SLC2A12 (solute carrier family 2 member 12)
- KIAA1217 (KIAA1217)
- PRKAB2 (protein kinase AMP-activated non-catalytic subunit beta 2)
- CRTAP (cartilage associated protein)
- CD69 (CD69 molecule)
- CYTH1 (cytohesin 1)
- RCSD1 (RCSD domain containing 1)
- SLC41A1 (solute carrier family 41 member 1)
- EREG (epiregulin)
- DENND1B (DENN domain containing 1B)
- VGLL1 (vestigial like family member 1)
- B3GNT5 (UDP-GlcNAc:betaGal beta-1,3-N-acetylglucosaminyltransferase 5)
- GLB1L2 (galactosidase beta 1 like 2)
- TMC5 (transmembrane channel like 5)
- GOLGA3 (golgin A3)
- CCN2 (cellular communication network factor 2)
- PPP1R12A (protein phosphatase 1 regulatory subunit 12A)
- RETN (resistin)
- STARD9 (StAR related lipid transfer domain containing 9)
- NFE2L2 (NFE2 like bZIP transcription factor 2)
- CNST (consortin, connexin sorting protein)
- ENPP2 (ectonucleotide pyrophosphatase/phosphodiesterase 2)
- SOD3 (superoxide dismutase 3)
- KRT19 (keratin 19)
- LRIT3 (leucine rich repeat, Ig-like and transmembrane domains 3)
- RDH11 (retinol dehydrogenase 11)
- BOK (BCL2 family apoptosis regulator BOK)
- CBR4 (carbonyl reductase 4)
- ABCC3 (ATP binding cassette subfamily C member 3)
- NDRG1 (N-myc downstream regulated 1)
- NR2F2 (nuclear receptor subfamily 2 group F member 2)
- CADM4 (cell adhesion molecule 4)
- PPP3R1 (protein phosphatase 3 regulatory subunit B, alpha)
- ANXA2P2 (annexin A2 pseudogene 2)
- PTPN13 (protein tyrosine phosphatase non-receptor type 13)
- NADK (NAD kinase)
- PIK3R5 (phosphoinositide-3-kinase regulatory subunit 5)
- MACROH2A1 (macroH2A.1 histone)
- ANKRD9 (ankyrin repeat domain 9)
- STOM (stomatin)
- KLF5 (KLF transcription factor 5)
- ITLN2 (intelectin 2)
- BCAM (basal cell adhesion molecule (Lutheran blood group))
- DLX6 (distal-less homeobox 6)
- HGF (hepatocyte growth factor)
- MUC4 (mucin 4, cell surface associated)
- TMPRSS2 (transmembrane serine protease 2)
- ZC3H12A (zinc finger CCCH-type containing 12A)
- NEURL1 (neuralized E3 ubiquitin protein ligase 1)
- SNAI2 (snail family transcriptional repressor 2)
- ANO10 (anoctamin 10)
- PKHD1L1 (PKHD1 like 1)
- SCN5A (sodium voltage-gated channel alpha subunit 5)
- NRG1 (neuregulin 1)
- GJB1 (gap junction protein beta 1)
- SPRY4 (sprouty RTK signaling antagonist 4)
- SLC6A3 (solute carrier family 6 member 3)
- STX3 (syntaxin 3)
- GALNT5 (polypeptide N-acetylgalactosaminyltransferase 5)
- EZR (ezrin)
- ATP12A (ATPase H+/K+ transporting non-gastric alpha2 subunit)
- GPD1 (glycerol-3-phosphate dehydrogenase 1)
- S1PR1 (sphingosine-1-phosphate receptor 1)
- EPB41L4A (erythrocyte membrane protein band 4.1 like 4A)
- YPEL2 (yippee like 2)
- IRAK2 (interleukin 1 receptor associated kinase 2)
- ASTL (astacin like metalloendopeptidase)
- ADCY6 (adenylate cyclase 6)
- POLR2M (RNA polymerase II subunit M)
- FHIP1A (FHF complex subunit HOOK interacting protein 1A)
- REPS2 (RALBP1 associated Eps domain containing 2)
- B3GNT6 (UDP-GlcNAc:betaGal beta-1,3-N-acetylglucosaminyltransferase 6)
- ATP2A3 (ATPase sarcoplasmic/endoplasmic reticulum Ca2+ transporting 3)
- SLIT2 (slit guidance ligand 2)
- NR2F1 (nuclear receptor subfamily 2 group F member 1)
- CLDN1 (claudin 1)
- KCNJ2 (potassium inwardly rectifying channel subfamily J member 2)
- FMO5 (flavin containing dimethylaniline monoxygenase 5)
- MAPK12 (mitogen-activated protein kinase 12)
- CAPN2 (calpain 2)
- TRPM7 (transient receptor potential cation channel subfamily M member 7)
- CA2 (carbonic anhydrase 2)
- ELAPOR1 (endosome-lysosome associated apoptosis and autophagy regulator 1)
- GCOM1 (GCOM1, MYZAP-POLR2M combined locus)
- SYTL1 (synaptotagmin like 1)
- FIGN (fidgetin, microtubule severing factor)
- MID1IP1 (MID1 interacting protein 1)
- RAB37 (RAB37, member RAS oncogene family)
- A4GNT (alpha-1,4-N-acetylglucosaminyltransferase)
- AXL (AXL receptor tyrosine kinase)
- COL28A1 (collagen type XXVIII alpha 1 chain)
- IKZF2 (IKAROS family zinc finger 2)
- GPR37 (G protein-coupled receptor 37)
- USP2 (ubiquitin specific peptidase 2)
- PLXNA2 (plexin A2)
- HOPX (HOP homeobox)
- ITLN1 (intelectin 1)
- SPTLC3 (serine palmitoyltransferase long chain base subunit 3)
- ABTB3 (ankyrin repeat and BTB domain containing 3)
- BICDL2 (BICD family like cargo adaptor 2)
- HOXA1 (homeobox A1)
- TP63 (tumor protein p63)
- P2RY4 (pyrimidinergic receptor P2Y4)
- GGT5 (gamma-glutamyltransferase 5)
- SLC18A1 (solute carrier family 18 member A1)
- CAPN9 (calpain 9)
- ARHGEF37 (Rho guanine nucleotide exchange factor 37)
- SLC25A22 (solute carrier family 25 member 22)
- ESRRA (estrogen related receptor alpha)
- ATP10B (ATPase phospholipid transporting 10B (putative))
- TRARG1 (trafficking regulator of GLUT4 (SLC2A4) 1 (gene/pseudogene))
- EPN3 (epsin 3)
- TRPV6 (transient receptor potential cation channel subfamily V member 6)
- TNIK (TRAF2 and NCK interacting kinase)
- MAP7 (microtubule associated protein 7)
- KRT222 (keratin 222)
- SCEL (sciellin)
- TRIM59 (tripartite motif containing 59)
- IL17RE (interleukin 17 receptor E)
- GRAMD2B (GRAM domain containing 2B)
- MYZAP (myocardial zonula adherens protein)
- CAMK2G (calcium/calmodulin dependent protein kinase II gamma)
- MMP3 (matrix metallopeptidase 3)
- RAPGEF3 (Rap guanine nucleotide exchange factor 3)
- SH3GL2 (SH3 domain containing GRB2 like 2, endophilin A1)
- B3GNT7 (UDP-GlcNAc:betaGal beta-1,3-N-acetylglucosaminyltransferase 7)
- ANXA2 (annexin A2)
- PFKP (phosphofructokinase, platelet)
- EYA2 (EYA transcriptional coactivator and phosphatase 2)
- YPEL1 (yippee like 1)
- NIPAL2 (NIPA like domain containing 2)
- PTPRD (protein tyrosine phosphatase receptor type D)

Study: PMC5245798
